myeloid cell apoptotic process
Macaca mulatta, Gene Ontology annotations

Any apoptotic process in a myeloid cell, a cell of the monocyte, granulocyte, mast cell, megakaryocyte, or erythroid lineage.

Identifier: GO:0033028
Synonyms: apoptosis of myeloid cells
Parent terms: is a apoptotic process
Child terms with annotated genes: neutrophil apoptotic process (1)
Aspect: biological process
Evidence codes: IEA electronic annotation

Genes annotated directly (1):
- BAP1 (BRCA1 associated deubiquitinase 1): involved in, IEA

Further genes annotated to more specific terms (1):
- IL6 (interleukin 6)
